# congenital nonspherocytic hemolytic anemia 3

Organism: Homo sapiens
Source: Alliance of Genome Resources disease annotations
Evidence codes: IAGP association of genotype and phenotype

A congenital nonspherocytic hemolytic anemia that has material basis in homozygous or compound heterozygous mutation in the AK1 gene on chromosome 9q34.

Associated genes (1):
- AK1 (adenylate kinase 1): implicated, IAGP

Identifier: DOID:0051004
Synonyms: ADENYLATE KINASE DEFICIENCY; CNSHA3; Hemolytic Anemia due to Adenylate Kinase Deficiency
Parent terms: is a autosomal recessive disease; is a congenital nonspherocytic hemolytic anemia
